# HP_DIMINISHED_DEEP_TENDON_REFLEX

Organism: Homo sapiens
Source: MSigDB 2026.2.Hs, Human Phenotype Ontology

Diminished deep tendon reflex. A reduction (hyporeflexia) or complete absence (areflexia) of the involuntary muscle contraction normally elicited by a reflex stimulus, such as tapping a deep tendon. [https://orcid.org/0000-0002-0736-9199, PMID:20941667]

Members (642):
AARS1, AARS2, ABCA1, ABCB7, ABCD3, ABHD12, ABHD5, ACADM, ACAT1, ACD, ACER3, ACO2, ACOX1, ACTA1, ACTL6B, ADCY6, ADSS1, AGTPBP1, AIFM1, ALDH18A1, ALDH4A1, ALDH5A1, ALG1, ALG14, ALG2,
ALG6, AMPD1, ANXA11, AP3B2, APOB, APTX, AR, ARHGAP19, ARHGEF2, ARL6IP1, ARSA, ARSI, ASAH1, ASCC1, ATL3, ATM, ATN1, ATP11A, ATP1A1, ATP1A2, ATP1A3, ATP6AP2, ATP6V1A, ATP6V1B2, ATP7A,
ATP9A, ATXN1, ATXN10, ATXN2, ATXN3, B3GALNT2, B4GALNT1, B4GAT1, BAG3, BEAN1, BICD2, BIN1, BORCS8, BSND, C19orf12, CACNA1A, CACNA1B, CACNA1S, CACNA2D1, CADM3, CAPRIN1, CARS1, CARS2, CAV3, CCDC47,
CD59, CDK19, CDK5, CELF2, CFL2, CHCHD10, CLCNKA, CLCNKB, CLPB, CLTC, CNBP, CNKSR2, CNTN1, CNTNAP1, CNTNAP2, COA7, COASY, COG7, COG8, COL12A1, COL13A1, COL25A1, COL4A1, COL6A1, COLQ,
COQ4, COX18, COX6A1, COX8A, CPT1A, CRPPA, CRYAB, CTSA, CYFIP2, DAG1, DALRD3, DARS2, DBH, DBR1, DCAF8, DDB2, DDC, DEPDC5, DES, DGUOK, DHDDS, DHH, DHTKD1, DHX16, DHX30,
DKC1, DKK1, DMD, DNAJB2, DNAJC3, DNAJC6, DNASE1L3, DNM1, DNM1L, DNM2, DNMT1, DOCK3, DPAGT1, DPM3, DPYD, DST, DUOX2, DUOXA2, DYNC1H1, DYSF, EEF1A2, EGR2, ELFN1, ELOVL4, ELP1,
EMC1, EMD, ENTPD1, EPG5, ERBB3, ERCC1, ERCC2, ERCC3, ERCC4, ERCC5, ERCC6, ERCC8, ERGIC1, ERLIN1, EXOSC1, EXOSC3, EXOSC8, EXOSC9, EXTL3, FAM111B, FASTKD2, FBLN5, FBN1, FBXO28, FBXO38,
FDX2, FDXR, FGD4, FGF12, FHL1, FIG4, FKBP10, FKRP, FKTN, FLI1, FLNC, FLRT1, FLVCR1, FMR1, FOXG1, FUS, FUZ, FXN, FXR1, FZR1, GAA, GABBR2, GABRA2, GABRA3, GABRA5,
GABRB2, GABRG2, GALC, GAN, GARS1, GBA1, GBE1, GBF1, GCSH, GDAP1, GEMIN4, GEMIN5, GFER, GFPT1, GIPC1, GJB1, GLDC, GLE1, GMPPB, GNAS, GNB4, GNE, GNPTAB, GOSR2, GRIA3,
GRIN2A, GRIN2D, GTF2E2, GTF2H5, GTPBP2, GUK1, HACD1, HADHA, HADHB, HARS1, HCN1, HDAC4, HESX1, HEXB, HINT1, HK1, HMBS, HMGCL, HMGCR, HNRNPDL, HNRNPK, HRAS, HSD17B4, HSPB1, HSPB3,
HSPB8, HSPG2, IARS2, IBA57, IFRD1, IGHMBP2, INF2, INPP4A, ISCU, ITGA7, ITPR1, ITPR3, IYD, JAG1, JPH1, KARS1, KBTBD13, KCNA2, KCNB1, KCNC2, KCND3, KCNE3, KCNH5, KCNJ18, KCNK9,
KDM6B, KIAA0586, KIF1A, KIF1B, KLC2, KLHL41, KLHL9, KRAS, KY, LAMA2, LAMB2, LARGE1, LDB3, LGI3, LGI4, LHX3, LHX4, LIFR, LITAF, LMNA, LMOD3, LPIN1, LRP12, LRP4, LRRC7,
LRRK1, LRSAM1, LYST, MAG, MAGEL2, MAP3K20, MARS1, MCM3AP, MDGA2, MDH2, MED25, MEGF10, MFN2, MGME1, MMADHC, MME, MORC2, MPLKIP, MPV17, MPZ, MRE11, MSTO1, MT-ATP6, MT-ATP8, MT-CO1,
MT-CO3, MT-ND1, MT-ND2, MT-ND3, MT-ND4, MT-ND5, MT-ND6, MT-TE, MT-TK, MT-TL1, MT-TL2, MT-TT, MT-TV, MT-TW, MTM1, MTMR14, MTPAP, MTRFR, MTTP, MYF6, MYH14, MYH7, MYL1, MYL2, MYO1H,
MYORG, MYOT, MYPN, NAGLU, NARS1, NARS2, NAV3, NDC1, NDRG1, NDUFA1, NDUFA9, NDUFAF2, NDUFS4, NEB, NECAP1, NEFH, NEFL, NEUROG1, NFASC, NGLY1, NOTCH2NLC, NRAS, NTRK2, NUS1, NUTM2B-AS1,
OBSCN, OCRL, OPA1, OPA3, ORAI1, PACS2, PARN, PARS2, PAX7, PDHB, PDK3, PDSS1, PDXK, PEX1, PEX10, PEX11B, PEX12, PEX13, PEX14, PEX16, PEX19, PEX2, PEX26, PEX3, PEX5,
PEX6, PEX7, PGAP2, PGAP3, PGBD5, PGM3, PHKA1, PHKG1, PHYH, PIEZO2, PIGB, PIGG, PIGL, PIGN, PIGO, PIGV, PIGW, PIGY, PIK3R5, PITX3, PLA2G6, PLAAT3, PLEC, PLEKHG4, PLEKHG5,
PLOD1, PLP1, PMM2, PMP2, PMP22, PMPCA, PNKP, PNPLA2, PNPLA6, PNPT1, PODXL, POLG, POLG2, POLR3B, POMGNT1, POMGNT2, POMK, POMT1, POMT2, POU1F1, PPIB, PPOX, PPP1R21, PPP2R5C, PPP2R5D,
PPP3CA, PRDM12, PRDM13, PRKCG, PRNP, PROP1, PRORP, PRPS1, PRX, PSAP, PSMB8, PSMC1, PTCRA, PTF1A, PTRH2, PUM1, PYROXD1, QRICH1, RAB3A, RAB3GAP2, RAB7A, RAI1, RAP1GDS1, RCC1, REEP1,
RETREG1, RFC1, RHOBTB2, RILPL1, RMND1, RMRP, RNASEH1, RNF113A, RNF170, RNU6ATAC, RRM1, RRM2B, RTEL1, RTN2, RUBCN, RXYLT1, RYR1, SACS, SAR1B, SBF1, SBF2, SCN10A, SCN11A, SCN1A, SCN2A,
SCN3A, SCN4A, SCN8A, SCN9A, SCO2, SCYL1, SCYL2, SELENON, SEPTIN9, SETX, SH3TC2, SHANK3, SIGMAR1, SIL1, SIM1, SLC12A6, SLC13A5, SLC1A2, SLC1A3, SLC25A1, SLC25A19, SLC25A21, SLC25A4, SLC25A46, SLC2A1,
SLC35A1, SLC38A3, SLC52A2, SLC5A5, SLC5A6, SLC5A7, SLC9A1, SMN1, SMN2, SMPD1, SNAP25, SNAP29, SNIP1, SNRPN, SNUPN, SNX14, SOX10, SPEG, SPG11, SPTAN1, SPTBN4, SPTLC1, SPTLC2, SQSTM1, ST3GAL5,
STAC3, STIM1, STX16, SUCLA2, SUCLG1, SURF1, SYNE1, SYNE2, SYNGAP1, SYNJ1, SYT2, SZT2, TAF1, TAMM41, TAOK1, TARDBP, TARS1, TBC1D23, TBC1D24, TBCD, TBCK, TBK1, TCAP, TDP1, TECPR2,
TERC, TERT, TFG, TG, TIMM50, TINF2, TK2, TMCO1, TMEM240, TMEM43, TNNT1, TOP3A, TOR1A, TPI1, TPM2, TPM3, TPO, TRAK1, TRAPPC11, TRIM2, TRIM32, TRIM37, TRIM63, TRIM8, TRIP4,
TRMT5, TRMU, TRPV4, TSEN15, TSHB, TSHR, TSPYL1, TTN, TTPA, TTR, TUBA4A, TUBA8, TWNK, TYMP, UBA1, UBA5, UBAP2L, UFSP2, UGDH, UNC13A, VAMP1, VANGL1, VAPB, VCP, VPS13A,
VPS33A, VRK1, VWA1, WARS1, WDR81, WDR83OS, WNK1, WWOX, XK, XPA, XPC, XRCC1, YARS1, YWHAG, ZC4H2, ZFHX3, ZSWIM6

Exact source: HP:0001315
